Gene group: Rst-sns cell adhesion complex (RS-CAM)
Species: Drosophila melanogaster
Database: FlyBase gene groups
Identifier: FBgg0001977
Parent terms: subgroup of Irm adhesion complexes (IRM-CAM)

Members (2):
- rst (roughest)
- sns (sticks and stones)
